Structure: labial sensillum
Species: Caenorhabditis elegans
Database: Alliance of Genome Resources curated wild-type expression
Description: sensillum of inner or outer labial.
Identifier: WBbt:0005107
Parent terms: is a sensillum
Child terms with annotated genes: inner labial sensillum (189); outer labial sensillum (148)

Genes expressed here (10):
- set-1 (Histone-lysine N-methyltransferase set-1;SET domain-containing protein): (Nematoda Life Stage, in situ reporter) PMID:15338614
- rbm-26 (C3H1-type domain-containing protein;RRM domain-containing protein): (Nematoda Life Stage, in situ reporter) PMID:15338614
- srg-5 (Serpentine receptor class gamma-5): (Nematoda Life Stage, in situ reporter) PMID:15338614
- ncx-4 (Sodium/calcium exchanger membrane region domain-containing protein): (Nematoda Life Stage, in situ reporter) PMID:23893482
- srab-12 (Serpentine Receptor, class AB (class A-like)): (Nematoda Life Stage, in situ reporter) PMID:15338614
- arf-1 (ADP-ribosylation factor 1-like 2): (Nematoda Life Stage, in situ reporter) PMID:15338614
- aakg-1 (CBS domain-containing protein): (Nematoda Life Stage, in situ reporter) PMID:15338614
- bus-18 (Lysophosphatidylinositol acyltransferase 10): (Nematoda Life Stage, in situ reporter) PMID:19035336
- cdk-12 (Cyclin-dependent kinase 12): (Nematoda Life Stage, in situ reporter) PMID:15338614
- lin-48 (Transcription factor ovo-like homolog lin-48): (Nematoda Life Stage, in situ reporter) PMID:11532910

Further genes annotated to more specific terms (229):
sru-12, nfyb-1, pcrg-1, myrf-1, mks-1, atat-2, nubp-1, lys-1, sng-1, unc-86, nsy-7, inx-5, ceh-88, tba-9, vps-35, daf-25, itx-1, R05G6.10, tmem-231, vab-3, ins-6, ttll-11, npr-2, dyf-3, dyf-11,
lag-2, ins-3, arl-6, daf-37, hecw-1, tba-6, pros-1, clhm-1, sra-35, ifta-1, dpy-14, ptr-10, ast-1, ace-4, sru-1, ddn-2, snf-3, nid-1, nphp-1, unc-8, npr-5, agr-1, ins-8, hyls-1, asic-2,
ceh-100, egl-4, ins-4, srr-7, dyrb-1, C33A12.4, inx-18, ceh-58, clc-6, pkc-2, tbb-4, gsp-4, exc-7, osm-9, ins-11, enpp-1, cho-1, flp-32, lst-1, dyf-1, flp-3, ceh-18, mec-6, arl-13, ceh-41,
osm-5, dhc-3, sin-3, deg-1, dyla-1, srh-71, ceh-30, nphp-2, tub-1, lin-29, flp-12, kal-1, trp-4, daf-38, zfh-2, let-756, paqr-1, sax-3, coel-1, npr-10, spg-20, inx-8, ceh-82, madd-4, ins-7,
bbs-1, dylt-2, lim-7, bbs-5, che-13, kpc-1, bbs-2, klp-11, lgc-55, kap-1, egl-2, nas-13, ceh-44, mls-2, nlp-6, nlp-11, ceh-48, efn-2, ocr-2, tcl-2, bbs-8, aqp-6, rab-28, trpa-1, ccpp-1,
cfi-1, ser-2, unc-9, F47G4.5, ins-2, sox-2, ceh-38, inx-12, unc-39, dop-3, ceh-39, ace-3, mksr-2, tyra-3, lgc-38, deg-3, dpy-31, nphp-4, alr-1, egl-43, lgc-41, mks-6, jbts-14, pnc-1, dyf-13,
eat-4, sox-3, daf-19, wrt-6, osm-3, mks-3, igcm-1, unc-5, unc-17, dop-6, mapk-15, klp-6, uig-1, goa-1, acr-5, ets-4, cha-1, egl-3, npr-1, dma-1, casy-1, arrd-4, daf-7, top-1, srh-62,
gcy-19, lev-8, cil-7, nssp-59, pdfr-1, nhr-67, ins-22, dyf-5, odr-2, nmgp-1, F59G1.4, idpp-1, ceh-43, sri-1, inx-13, ins-23, efhc-1, des-2, acc-2, osm-6, unc-103, atg-18, nhr-22, ric-4, dyf-6,
ddn-1, ceh-21, ocr-4, lgc-53, nfya-1, daf-9, ins-5, unc-7, ceh-89, ceh-74, tmem-17, ace-2, daf-1, ncr-1, ace-1, smp-2, poml-1, ref-2, elp-1, djr-1.2, eat-20, ceh-32, osm-12, grd-8, che-2,
lin-41, dyf-18, oig-1, mir-124
